Organism: Xenopus tropicalis
Source: Gene Ontology annotations
Aspect: cellular component
Evidence codes: IBA biological aspect of ancestor; IEA electronic annotation; ISS sequence or structural similarity

Genes annotated directly (1):
- nup93 (nucleoporin 93kDa): part of, IEA; ISS; IBA

Genes annotated directly: part of, IEA; IBA (7):
- nup153 (nucleoporin 153kDa)
- nup58 (nucleoporin 58kDa)
- nup214 (nucleoporin 214)
- nup160 (nucleoporin 160)
- tpr
- nup88 (nucleoporin 88kDa)
- nup50 (nucleoporin 50kDa)

Genes annotated directly: part of, IEA (19):
eny2, gle1, mcm3ap, ndc1, nup107, nup133, nup155, nup188, nup205, nup35, nup37, nup42, nup54, nup62, nup85, nup98, rchy1l, sec13, seh1l

Genes annotated directly: part of, IBA (9):
- aaas (aladin WD repeat nucleoporin)
- nup210 (nucleoporin 210kDa)
- rae1 (ribonucleic acid export 1)
- ranbp1 (RAN binding protein 1)
- ranbp2 (RAN binding protein 2)
- ranbp3 (RAN binding protein 3)
- ranbp3l (RAN binding protein 3-like)
- xpo4 (exportin 4)
- xpo7 (exportin 7)

Further genes annotated to more specific terms (4):
- nutf2
- nxt2
- gin1 (gypsy retrotransposon integrase 1)
- nup43 (nucleoporin 43kDa)

GO term: nuclear pore
A protein complex providing a discrete opening in the nuclear envelope of a eukaryotic cell, where the inner and outer nuclear membranes are joined.
Identifier: GO:0005643
Synonyms: NPC; nuclear pore complex; nucleopore
Parent terms: is a nuclear protein-containing complex; part of nuclear envelope
Child terms with annotated genes: nuclear pore outer ring (7); nuclear pore inner ring (3); nuclear pore central transport channel (5); nuclear pore cytoplasmic filaments (2); nuclear pore nuclear basket (1); nuclear pore transmembrane ring (1)
